LINC00861
Homo sapiens, Enrichr library lncHUB lncRNA Co-Expression

Set type: genes whose expression correlates most with the named gene across public RNA-seq samples
Resource: https://amp.pharm.mssm.edu/lnchub/

Genes (100):
NCKAP1L GIMAP7 ANKRD44 IFIT1B BTK LCP2 KLRB1 KLRK1 CXorf65 CYTH4 RCSD1 GIMAP2 STK4 GAB3 IKZF1 SPTA1 TAGAP EVI2B ZNF831 P2RY10 CARD8 CD226 AKNA FYB1 KLRD1
WDFY4 SLAMF6 SASH3 FCRL1 PARVG IL7R GPR174 RASAL3 KLRG1 MAP4K1 RASGRP2 CD37 VAV1 BTLA STK17B SLFN12L RIPOR2 UBASH3A CLEC2D ACAP1 S1PR4 IL10RA JAK3 FMNL1 GPR18
CD6 ITK SNX20 CD48 CD5 IL16 DOCK8 PARP15 TBC1D10C PYHIN1 DOCK2 ARHGAP9 INTS6L ATM ARHGEF1 PATL2 RAC2 BIN2 ARHGAP25 WAS PTPN6 INPP5D CD53 LY9 CD40LG
FCMR GP1BA FAM78A ITGAL FLI1 TRAF3IP3 PTPN7 WIPF1 SLFN14 ZNF80 PTPRC SIRPG TIGIT IKZF3 ICOS TMC8 ARHGAP30 CD84 CYTIP SAMD3 CD28 NLRC3 GPSM3 HCLS1 CRLF3
